Organism: Drosophila melanogaster
Source: FlyBase gene groups

Members (7):
Drsl1, Drsl2, Drsl4, Drsl5, Drs, Drsl6, Drsl3

Gene group: Drosomycins (DRS)
Identifier: FBgg0000169
Parent terms: subgroup of Antimicrobial peptides (AMP)
